Disease: mild variant of maple syrup urine disease
Species: Mus musculus
Database: Alliance of Genome Resources disease annotations
Description: A maple syrup urine disease characterized by increased plasma levels of branched-chain amino acids (BCAA) apparent at birth that has material basis in homozygous mutation in the PPM1K gene on chromosome 4q22.
Identifier: DOID:0061205
Synonyms: maple syrup urine disease, mild variant; PPM1K-RELATED CONDITION
Parent terms: is a autosomal recessive disease; is a maple syrup urine disease
Evidence codes: IEA electronic annotation; TAS traceable author statement

Associated genes (1):
- Ppm1k (protein phosphatase 1K (PP2C domain containing)): implicated, TAS (Ppm1k<tm1Yiwa>) PMID:19411760 | implicated via orthology, IEA based on PPM1K (Hsa)
